# Nuclear Events (kinase and transcription factor activation)

Organism: Rattus norvegicus
Source: Reactome, Enrichment Map gene sets
Note: members projected from human orthologs

Genes (26):
Rps6ka1, Rps6ka3, Dusp6, Mapk7, Chd4, Ppp2r5d, Ppp2ca, Rps6ka2, Vrk3, Nab2, Atf1, Egr2, Dusp3, Mapk1, Mapk11, Mapkapk2, Srf, Mapk14, Ppp2cb, Dusp7, Dusp4, Sgk1, Mapk3, Rps6ka5, Ppp2r1b,
Ppp2r1a

Identifier: 10185021
